Organism: Homo sapiens
Source: GTRD 20.06
Method: at least one ChIP-seq meta-cluster of the factor in the promoter, -1000 to +100 bp from the transcription start site

Bound genes (2153):
AADACP1, AADAT, AARS2, ABCA17P, ABCA3, ABCA4, ABCB10, ABCC2, ABCD3, ABCG2, ABHD12, ABHD18, ABHD8, ABT1, AC002456.1, AC004233.1, AC004233.2, AC004771.3, AC005280.1, AC005332.4, AC005342.1, AC005828.4, AC007731.3, AC008434.1, AC008440.3,
AC008543.5, AC008572.1, AC008592.2, AC008738.6, AC008897.2, AC009093.4, AC009133.4, AC009269.5, AC010198.1, AC010654.1, AC010907.2, AC012506.2, AC013546.1, AC015849.2, AC015912.3, AC015936.2, AC016773.1, AC016831.1, AC017104.1, AC018926.2, AC020558.1, AC020931.1, AC020978.4, AC022511.1, AC025048.1,
AC026803.2, AC055717.2, AC067930.1, AC068675.1, AC074286.1, AC074327.1, AC079305.1, AC079447.1, AC083843.2, AC083900.1, AC084781.2, AC084871.1, AC090229.1, AC092720.1, AC096920.1, AC098850.2, AC098934.4, AC106874.1, AC108868.2, AC110769.2, AC111182.1, AC114401.1, AC116025.2, AC118553.1, AC126773.6,
AC134349.1, AC137579.1, AC145207.7, AC145285.3, AC242426.2, AC242426.3, ACBD4, ACKR2, ACOT13, ACP2, ACSL5, ACSL6, ACSM3, ACTL6B, ACTR3, ACTR6, ACVR1, ACYP2, ADAM22, ADAR, ADAT2, ADCK2, ADD3, ADGRB3, ADH4,
ADNP, ADPRHL1, ADPRS, ADRA1A, ADRA1D, ADRM1, AFDN, AFG3L2, AFP, AGO2, AGPS, AGPS-DT, AGT, AHI1, AHI1-DT, AHSG, AJ009632.2, AJUBA, AK2, AKAIN1, AKAP8L, AKR1A1, AKR1C1, AL023806.1, AL031665.2,
AL034428.1, AL049780.2, AL050320.1, AL132711.1, AL136301.1, AL137802.2, AL138831.2, AL139120.1, AL157400.3, AL160313.1, AL161729.1, AL163953.1, AL353771.1, AL354861.3, AL355303.1, AL356309.1, AL356310.1, AL358115.1, AL358933.1, AL360012.1, AL365356.4, AL390294.1, AL451085.1, AL513320.1, AL589990.1,
AL592402.1, AL807757.2, ALAS1, ALDH1B1, ALDH3A2, ALDOA, ALG10B, ALG8, ALKBH2, ALKBH3, ALPL, AMACR, AMBP, AMOTL2, ANAPC5, ANKEF1, ANKRD1, ANKRD11, ANKRD20A5P, ANKRD34C-AS1, ANKRD40, ANKRD46, ANKRD54, ANKZF1, ANXA2,
ANXA4, AOC4P, AP000692.2, AP001107.5, AP001160.3, AP001267.1, AP002761.4, AP003306.1, AP003396.3, AP005137.2, AP2A2, AP3B2, AP4B1, APBA3, APLP2, APMAP, APOA1, APOA2, APOA5, APOB, APOC3, AQP10, AQR, ARHGAP11B-DT, ARHGAP18,
ARHGAP24, ARHGEF1, ARHGEF10L, ARHGEF12, ARHGEF2, ARHGEF2-AS1, ARHGEF37, ARHGEF39, ARID1A, ARID2, ARID4A, ARID4B, ARIH1, ARL14EP, ARL5B, ARL6IP5, ARRDC3, ARRDC3-AS1, ARSB, ARSF, ASAP1, ASB1, ASGR2, ASXL1, ATAD2,
ATF3, ATF6, ATF7IP, ATF7IP2, ATG16L1, ATG2A, ATG9A, ATMIN, ATP13A4, ATP1B1, ATP5MC2, ATP5ME, ATP6V1G2, ATP6V1G2-DDX39B, ATP7B, ATRAID, ATXN2L, ATXN7L1, AURKAIP1, AUTS2, AZGP1, B3GALT9, B4GALT2, B4GALT4, BABAM1,
BANF1, BARHL1, BATF2, BBOX1, BCAR1, BCKDHB, BCKDK, BCL6, BCL7C, BCO2, BECN1, BFSP1, BHLHA15, BHLHE40, BIRC2, BLTP2, BLTP3B-DT, BMF, BOD1L1, BORCS8, BPHL, BRCA1, BRD1, BRF2, BRWD1,
BTG2, BTG2-DT, BTNL12P, BX284668.6, BZW1, BZW1-AS1, C10orf143, C11orf65, C11orf68, C12orf76, C19orf25, C1RL, C2CD5, C2orf15, C2orf42, C3, C3orf38, C5, C5orf63, C8orf82, CA2, CA5A, CABLES1, CACNB4, CACNG2,
CALM1, CALM2, CAMKK2, CAMSAP2, CAMTA2, CAP2, CAPG, CAPN10, CAPN10-DT, CAPRIN2, CAPS2, CAPZA2, CASD1, CASKIN2, CASZ1, CATSPERB, CATSPERD, CBLL1, CBLL1-AS1, CBX4, CBX8, CCDC106, CCDC107, CCDC159, CCDC191,
CCDC192, CCDC57, CCDC59, CCDC88A, CCDC92B, CCL20, CCN2, CCNC, CCND3, CCNG2, CCNI, CCNP, CCS, CCT2, CCT6A, CCT6P3, CCZ1B, CD22, CD274, CD63, CD63-AS1, CDAN1, CDC14B, CDC16, CDC27,
CDC37L1, CDC37L1-DT, CDC42BPB, CDC42P1, CDCA5, CDH23, CDH24, CDIP1, CDK11A, CDK14, CDK5RAP1, CDR2, CEACAM16-AS1, CELSR1, CELSR3, CENPA, CENPF, CENPL, CENPT, CENPU, CEP112, CERS2, CFAP20, CFAP65-AS1, CFL1,
CGGBP1, CHCT1, CHD6, CHI3L2, CHIT1, CHKA, CHMP1B, CHN2, CHP1, CHST15, CIB2, CIRBP, CISD1, CISD2, CISH, CITED2, CKAP2, CKAP2-DT, CKAP5, CLDN23, CLDN6, CLIC4, CLNS1A, CLOCK, CMBL,
CMC1, CNBP, CNGA1, CNIH2, CNNM3, CNOT9, CNPY2, CNST, CNTRL, COG1, COL18A1-AS2, COL27A1, COLEC11, COMMD2, COMMD4, COMMD5, COMMD6, COPA, COPB1, COPS4, COPS7A, COPS7B, COQ5, CORO6, COX16,
CPB2, CPD, CPLX2, CPNE8, CPPED1, CPT2, CRADD, CRBN, CRIM1, CRIM1-DT, CRIPTO, CRK, CRLS1, CRYBB2P1, CRYBG1, CSNK1A1, CSNK1D, CSTPP1, CTCF, CTDSP1, CTH, CTNNB1, CTNND1, CTSA, CTSC,
CTSD, CTXN2, CUL3, CUL4A, CUX1, CWF19L2, CYB5R4, CYP26B1, CYP3A43, CYP7A1, CYREN, CYRIB, DAB1, DAGLB, DAPK2, DARS2, DBF4B, DBNDD1, DCAF11, DCBLD2, DCLRE1B, DCP1B, DCPH1, DCTN5, DCTN6,
DCTN6-DT, DCTPP1, DCUN1D4, DDA1, DDX11L5, DDX23, DDX51, DECR2, DENND10, DENND5B-AS1, DGAT2, DGCR8, DGKD, DGUOK, DHH-AS1, DHRS3, DHRS7B, DHX36, DHX40, DHX8, DIAPH1, DISC1, DLC1, DLST, DMAP1,
DNAAF19, DNAAF3, DNAAF4, DNAAF4-CCPG1, DNAH14, DNAH2, DNAI1, DNAJB11, DNAJC19, DNAJC2, DNER, DNM1L, DNMT3A, DOCK4, DOHH, DOK6, DOP1B, DOT1L, DPP9, DPY19L1, DPY19L4, DPY30, DR1, DRAM1, DRAP1,
DRC4, DRD3, DRG2, DSP, DSP-AS1, DST, DSTN, DSTYK, DTD2, DTNBP1, DTWD1, DTX4, DUS1L, DUSP6, DUSP9, DYNC2LI1, DYRK4, DZIP1, E2F6, EBF4, EBLN3P, EBPL, ECH1, ECHDC2, ECSIT,
EDC4, EDF1, EEF1A1, EEF1A1P23, EEF1AKMT2, EEFSEC, EEIG1, EEPD1, EFCAB13, EFHD1, EFL1, EFNA1, EFTUD2, EHD4, EHHADH, EIF1, EIF1AD, EIF2B3, EIF2D, EIF3F, EIF4E2, EIF4H, ELAC1, ELF1, ELL,
ELOVL1, EMC3, ENOSF1, ENPP3, ENSG00000064489, ENSG00000124593, ENSG00000141858, ENSG00000144785, ENSG00000158169, ENSG00000176912, ENSG00000179362, ENSG00000180385, ENSG00000182621, ENSG00000186854, ENSG00000188002, ENSG00000196605, ENSG00000196741, ENSG00000203321, ENSG00000203761, ENSG00000206828, ENSG00000212127, ENSG00000213204, ENSG00000213946, ENSG00000214369, ENSG00000214900,
ENSG00000215158, ENSG00000218617, ENSG00000223398, ENSG00000223734, ENSG00000223745, ENSG00000224157, ENSG00000224579, ENSG00000225640, ENSG00000225650, ENSG00000225969, ENSG00000226200, ENSG00000226314, ENSG00000226580, ENSG00000227110, ENSG00000227383, ENSG00000227589, ENSG00000227775, ENSG00000228274, ENSG00000228288, ENSG00000228350, ENSG00000228624, ENSG00000228903, ENSG00000230438, ENSG00000230530, ENSG00000230570,
ENSG00000230641, ENSG00000230647, ENSG00000230952, ENSG00000231113, ENSG00000231170, ENSG00000233396, ENSG00000233780, ENSG00000233797, ENSG00000234350, ENSG00000234688, ENSG00000235020, ENSG00000235354, ENSG00000235944, ENSG00000236751, ENSG00000237494, ENSG00000239985, ENSG00000242073, ENSG00000242242, ENSG00000244167, ENSG00000244513, ENSG00000244619, ENSG00000245468, ENSG00000245552, ENSG00000245750, ENSG00000245910,
ENSG00000246250, ENSG00000247199, ENSG00000247324, ENSG00000247844, ENSG00000248740, ENSG00000249262, ENSG00000249740, ENSG00000250362, ENSG00000253330, ENSG00000253549, ENSG00000253603, ENSG00000253852, ENSG00000254635, ENSG00000254929, ENSG00000255104, ENSG00000255236, ENSG00000255439, ENSG00000255568, ENSG00000255585, ENSG00000256372, ENSG00000257135, ENSG00000257878, ENSG00000258186, ENSG00000258325, ENSG00000258457,
ENSG00000258539, ENSG00000258658, ENSG00000259132, ENSG00000259235, ENSG00000259579, ENSG00000259641, ENSG00000259699, ENSG00000259738, ENSG00000260213, ENSG00000260430, ENSG00000260493, ENSG00000260498, ENSG00000260735, ENSG00000260927, ENSG00000261423, ENSG00000261514, ENSG00000262294, ENSG00000262481, ENSG00000262583, ENSG00000262772, ENSG00000262879, ENSG00000263293, ENSG00000263934, ENSG00000264289, ENSG00000264488,
ENSG00000264630, ENSG00000265758, ENSG00000266117, ENSG00000266929, ENSG00000267001, ENSG00000267084, ENSG00000267110, ENSG00000267280, ENSG00000267314, ENSG00000267653, ENSG00000267699, ENSG00000267740, ENSG00000268173, ENSG00000268364, ENSG00000269145, ENSG00000269307, ENSG00000269680, ENSG00000270419, ENSG00000270876, ENSG00000271040, ENSG00000271443, ENSG00000272162, ENSG00000272259, ENSG00000272273, ENSG00000272677,
ENSG00000272752, ENSG00000272869, ENSG00000272969, ENSG00000273171, ENSG00000273259, ENSG00000273269, ENSG00000273432, ENSG00000273734, ENSG00000274430, ENSG00000275198, ENSG00000275381, ENSG00000276141, ENSG00000276386, ENSG00000276784, ENSG00000278050, ENSG00000278077, ENSG00000278144, ENSG00000279140, ENSG00000279446, ENSG00000279488, ENSG00000279663, ENSG00000279901, ENSG00000280151, ENSG00000280277, ENSG00000280303,
ENSG00000280530, ENSG00000280671, ENSG00000280890, ENSG00000282804, ENSG00000282870, ENSG00000283228, ENSG00000283635, EOGT, EP400P1, EPB41L4B, EPB41L5, EPM2A, EPM2A-DT, EPOR, ERAP1, ERCC1, ERCC2, ERCC3, ERLIN2, ESRRA, ETV4, ETV6, EVA1A-AS, EVL, EXD3,
EXOC2, EXOC3L4, EXOSC3, EXOSC6, EZR, F10, F2, F2RL1, FA2H, FABP5P3, FADS1, FAH, FAHD1, FAM107B, FAM133B, FAM13A, FAM169A, FAM186A, FAM187A, FAM227B, FAM228B, FAM3B, FAM86C1P, FAM86C2P, FANCB,
FANCG, FARP2, FARSA, FBLN1, FBXL17, FBXL18, FBXL8, FBXO21, FBXO30, FBXO34, FBXO34-AS1, FBXO36, FBXO38, FBXO6, FBXW2, FCHSD2, FER1L4, FGA, FGD4, FGG, FGGY, FILIP1L, FIRRM, FIZ1, FLNA,
FLOT1, FLRT3, FLVCR1, FLVCR1-DT, FNDC3A, FNDC3B, FOSL2, FOXA2, FOXC1, FOXJ3, FOXN2, FOXN3, FOXN3-AS1, FRA10AC1, FRG1, FRG1-DT, FRG1BP, FRG1CP, FRG1HP, FRS2, FRS3, FSD1L, FUT5, FZD1, G6PC3,
GAB1, GABBR2, GABRE, GAMT, GATAD2A, GCFC2, GCHFR, GCNT2, GEMIN5, GEMIN6, GET1, GFI1B, GFM2, GGPS1, GIPC1, GIT1, GLIS2-AS1, GLRA1, GLTC1, GLTPD2, GMEB2, GNAL, GNAQ, GNE, GNPNAT1,
GOT1, GOT1-DT, GPATCH4, GPBP1L1, GPHRA, GPR158, GPR39, GPR6, GPRC5C, GPS1, GPT, GPX2, GRAMD4, GRB2, GRB7, GREB1, GRIA2, GRIN1, GRINA, GRM1, GRM2, GRN, GRSF1, GSPT1, GSR,
GSTCD, GSTO1, GSX1, GTF2B, GTF2H2C, GTF2IRD1, GTF3C3, GTF3C5, GTF3C6, GUSBP1, GUSBP2, H2AC17, H2BC17, H3C12, H3C6, HAAO, HACL2, HADHA, HADHB, HAGH, HAL, HBP1, HCG15, HCG27, HDAC2,
HDAC5, HDX, HEG1, HEMK1, HEMK2, HERPUD2, HERPUD2-AS1, HES1, HHATL, HIBCH, HID1, HINT2, HISLA, HIST1H3B, HIVEP1, HMGA1, HMGCR, HMGXB3, HNF1A, HNF1A-AS1, HNMT, HNRNPD, HNRNPL, HNRNPLL, HNRNPR,
HNRNPUL1, HOXA4, HPD, HPN, HPX, HRH3, HS2ST1, HS3ST2, HS3ST3B1, HSD17B11, HSD17B12, HTR1A, HTR5A, ICE1, ID2, ID2-AS1, IDH3A, IER2, IER3, IER5L, IFFO1, IFT122, IFT56, IGF1R, IGF2BP2,
IKBKG, IKZF3, IKZF4, IL4R, IL6R, IMPA1, IMPA2, INAVA, ING1, INHA, INHBE, INKA1, INKA2, INKA2-AS1, INSR, INTS10, INTS12, INTS14, INTS5, IP6K2, IPO7, IQGAP2, IRF2, IRF2-DT, IRF2BPL,
IRS1, ISG20, ISL2, ISLR2, IST1, ITFG2-AS1, ITGAL, ITGB5, IVD, IZUMO4, JADE1, JAGN1, JPT2, JPX, JRK, JSRP1, KANSL3, KATNA1, KBTBD4, KCNC1, KCNH6, KCNK12, KCNQ2, KCTD18, KCTD21-AS1,
KCTD5, KDM1A, KDM3A, KDSR, KEAP1, KHDRBS1, KIAA1217, KIAA1586, KIF16B, KIFC3, KLF16, KLHL17, KLLN, KLRG1, KMT2C, KMT5A, KNG1, KPNA3, KPNA7, KPNB1, KPNB1-DT, KRR1, KRT19, KRT8, KRTAP3-1,
LAPTM4A, LARP1, LASP1, LBP, LDLRAD4, LEMD3, LFNG, LGR5, LHFPL5, LIG4, LINC00216, LINC00240, LINC00485, LINC00870, LINC00957, LINC01124, LINC01270, LINC01273, LINC01293, LINC01484, LINC01586, LINC01600, LINC01703, LINC01767, LINC01820,
LINC01843, LINC02015, LINC02166, LINC02275, LINC02280, LINC02324, LINC02352, LINC02410, LINC02418, LINC02458, LINC02593, LINC02980, LINC02983, LINC03064, LINC03143, LITATS1, LIX1L, LMAN2, LMBR1, LMCD1, LMNB1, LMNB1-DT, LMO7, LNCATV, LOC100131496,
LOC100288637, LOC100505942, LOC100505985, LOC100507250, LOC101929408, LOC102723305, LOC105370777, LOC105377329, LOC107984851, LOC124900322, LOC124900476, LOC124903567, LOC124906194, LOC127814295, LOC642474, LONP1, LONP2, LONRF3, LOX, LPAR6, LPCAT3, LRIG3, LRIG3-DT, LRMDA, LRP12,
LRPAP1, LRRC40, LRRC58, LRRIQ1, LSAMP, LTO1, LUC7L, LYPLAL1, LYPLAL1-DT, M6PR, MAB21L3, MACF1, MAD2L1BP, MAGOH, MAGOH-DT, MAML2, MAML3, MAN2C1, MANSC1, MAP2K6, MAP3K3, MAP3K5, MAPK11, MAPK1IP1L, MAPK8,
MAPK8IP1, MAPK8IP2, MAPKAPK3, MAPKBP1, MARCHF4, MARCHF8, MASP1, MAVS, MAZ, MBD4, MBD6, MBL2, MBNL1, MBNL3, MBTPS2, MCM8-AS1, MCPH1-DT, MDH1, MDM2, MEAF6, MED15, MED15P9, MED23, MED4, MEF2A,
MEIS1, MELK, METAP1D, METAP2, METTL15, METTL18, METTL25, METTL9, MFAP1, MFSD8, MGRN1, MHENCR, MICB, MICU2, MICU3, MIR145, MIR1538, MIR17HG, MIR2113HG, MIR22HG, MIR300, MIR3678, MIR375, MIR3913-1, MIR3928,
MIR4437, MIR4519, MIR5091, MIR549A, MIR5588, MIR584, MIR6781, MIR7-3, MIR7-3HG, MIR762HG, MIR7973-1, MIR9-3HG, MITD1, MIX23, MIXL1, MKRN1, MLYCD, MMD, MNAT1, MNMIP1, MOB1A, MOB3A, MOB4, MOGAT3, MORN5,
MOSPD2, MOV10L1, MPC2, MPLKIP, MPP1, MRAS, MRPL13, MRPL16, MRPL30, MRPL38, MRPL39, MRPL44, MRPL46, MRPL48, MRPL54, MRPS10, MRPS14, MRPS15, MRPS23, MRPS31, MRPS31P5, MRRF, MSANTD2, MSANTD2-AS1, MSH2,
MT1E, MTBP, MTCO3P47, MTERF1, MTERF4, MTF2, MTHFD1L, MTHFS, MTIF2, MTIF3, MTRF1, MTUS1, MTUS1-DT, MVB12B, MXI1, MYADM, MYCBP2, MYH14, MYL5, MYO18A, N4BP1, N4BP2L1, NAB1, NACA, NACA4P,
NAGLU, NAPG, NBAS, NBPF11, NBPF12, NBPF25P, NCBP3, NCK1, NCK1-DT, NCOA2, NCOA3, NCOA7, NCOR1, NCOR2, NCSTN, NDRG2, NDUFA11, NDUFA8, NDUFAF1, NDUFAF5, NDUFS3, NDUFS7, NDUFS8, NEAT1, NECTIN3,
NEDD4, NEK9, NELFA, NELFCD, NET1, NEURL2, NFAT5, NFATC3, NFE2L2, NFKBIA, NFKBIL1, NFKBIZ, NGEF, NHERF2, NHSL1, NIPAL1, NIT2, NKAIN1, NKAPP1, NKIRAS1, NKPD1, NLGN2, NMBR, NME1, NME1-NME2,
NME9, NOC3L, NOC4L, NOL9, NOMO3, NOP10, NORAD, NOS3, NOXA1, NPDC1, NPPB, NR1D1, NR1H3, NR1I3, NR2F1, NRIP1, NRP1, NRSN2, NSA2, NSFL1C, NSG2, NSL1, NSUN6, NUBP1, NUDC,
NUDT3, NUDT8, NUF2, NUFIP2, NUP107, NUP54, NUS1, NUTM1, NXF1, NXN, OAZ1, OBSCN-AS1, OBSL1, ODC1, OGDHL, OGT, OLA1, OMA1, ONECUT2, OPA1, OPRM1, ORMDL3, OSBP2, OSBPL10, OSBPL6,
OSGEPL1, OSMR, OTUD7B, OTULIN-DT, P2RX6, P3H2, P3H2-AS1, PACSIN2, PAFAH1B1, PAFAH2, PALB2, PAQR4, PAQR7, PARG, PARP10, PC, PCBP2, PCDHGB1, PCID2, PCLAF, PCSK1, PDCD6, PDE4C, PDE6D, PDGFRB,
PDK4, PDLIM1, PDPR, PEBP1, PELP1, PELP1-DT, PER2, PEX3, PEX5L, PFKM, PFN2, PGBD5, PGC, PGGT1B, PGLS, PGLS-DT, PGP, PGRMC2, PHACTR4, PHF21A, PIAS4, PIK3R1, PIK3R2, PIM1, PKDCC,
PKM, PLA2G4E-AS1, PLAAT5, PLCL1, PLEC, PLEKHG2, PLEKHM3, PLEKHO1, PLG, PLK1, PLS1, PLXDC1, PNPT1, POGK, POGLUT1, POGZ, POLDIP3, POLG, POLG-DT, POLM, POLR1A, POLR2C, POLR2J, POLR2J4, POLR3B,
POM121, POM121C, POR, POTEF, POU2AF1, PPARGC1A, PPCDC, PPFIA3, PPIA, PPIH, PPM1H, PPM1N, PPP1R3C, PPP1R9A, PPP2R5B, PPP6R1, PRAG1, PRDX1, PRH1, PRH1-PRR4, PRKAB2, PRKCZ, PRKD2, PRND, PRPSAP2,
PRR4, PRR5, PRRT1B, PRSS27, PRXL2A, PSCA, PSD4, PSEN1, PSMA3-AS1, PSMC2, PSMD8, PSME3, PSMF1, PSORS1C1, PSPH, PTCD3, PTEN, PTK2B, PTP4A2, PTPA, PTPN18, PTPRN, PTPRS, PUS10, PWWP2A,
QKI, QTRT2, R3HDM2, R3HDM2-DT, RAB10, RAB11A, RAB27A, RAB31, RAB37, RAB3D, RABGAP1L, RAD51, RAD51-AS1, RAD51C, RAD52, RAD9A, RAD9B, RALGAPB, RANBP3, RANBP3-DT, RANBP6, RANBP9, RAP1GAP, RAP2A, RASAL2,
RASAL2-AS1, RBBP4, RBBP5, RBBP6, RBFOX2, RBM17, RBM18, RBM23, RBM28, RBM45, RBMS1, RBP4, RBPJ, RBSN, RCAN1, RCAN3, RCL1, RCN1, RCOR1, RCOR3, RERE, RESP18, REXO4, RFNG, RFXANK,
RGMB, RGMB-AS1, RGN, RGS14, RGS3, RGS5, RHEX, RHOB, RHOT1, RHOT2, RILP, RIT1, RMDN2, RMND1, RMND5A, RN7SKP175, RN7SKP92, RNA5SP60, RNF111, RNF130, RNF167, RNF185, RNF19B, RNF208, RNF8,
RNFT2, RNGTT, RNU11, RNU4-1, RNU5E-1, RNU6-323P, RNU6-599P, RNU6-8, RNU6ATAC, RNU7-27P, RNVU1-19, RNVU1-28, RNVU1-31, RNVU1-6, RNY4P10, RO60, ROCK1P1, RPH3AL, RPL15, RPL22L1, RPL27, RPL31P24, RPL37, RPL41, RPL4P6,
RPL9P14, RPS19, RPS19BP1, RPS20, RPS23, RPS6KL1, RPS7, RPS7P1, RPUSD4, RRAGA, RRAS, RRBP1, RREB1, RRN3, RRP15, RRP7A, RSPH3, RTF2, RTTN, RUSF1, RUSF1-DT, RWDD1, RXRB, S100PBP, SACM1L,
SAR1A, SARM1, SART1, SATB2, SAXO1, SCAF1, SCAF11, SCAMP1, SCAMP1-AS1, SCAMP5, SCAND3, SCAND3-AS1, SCAT1, SCG2, SCG3, SCGN, SCN4A, SCP2, SCRT1, SCTR-AS1, SCUBE1, SDAD1, SDC1, SEC13, SEC14L5,
SEC22B, SEC23A, SEC24A, SECISBP2L, SELENOF, SELENOP, SEMA3B, SEMA4C, SENP1, SENP2, SEPTIN10, SEPTIN11, SEPTIN12, SEPTIN9, SERP1, SERPINA1, SERPINA11, SERPINA12, SERPINA3, SERPINB6, SERPINF1, SETD5, SEZ6, SF3B6, SFI1,
SFXN5, SGK3, SGMS1, SGO2, SH3BGRL2, SH3BP2, SH3GL1, SH3KBP1, SH3TC2, SH3TC2-DT, SH3YL1, SHB, SHC2, SHFL, SHTN1, SIAE, SIKE1, SIRAL1, SIRT1, SIX5, SKIDA1, SLBP, SLC12A1, SLC13A3, SLC13A5,
SLC16A3, SLC16A5, SLC1A4, SLC24A1, SLC25A10, SLC25A11, SLC25A18, SLC25A19, SLC25A25, SLC25A36, SLC25A40, SLC25A45, SLC2A3, SLC2A4RG, SLC2A6, SLC2A9, SLC33A1, SLC34A3, SLC35A3, SLC35D1, SLC38A6, SLC38A9, SLC39A3, SLC43A2, SLC44A1,
SLC45A4, SLC4A1AP, SLC51B, SLC5A2, SLC5A6, SLC7A6, SLC7A7, SLC9A1, SLC9A5, SLC9A8, SMAD3-AS1, SMAD7, SMAP2, SMARCD2, SMC3, SMC5, SMG1, SMG1P1, SMG1P3, SMG6, SMG8, SMIM13, SNAP25-AS1, SNAPC2, SNHG11,
SNORA74C-1, SNORC, SNORD118, SNORD13, SNORD3J, SNORD54, SNRNP27, SNRPB, SNRPB2, SNTG1, SNX10, SNX12, SNX24, SNX30, SNX30-DT, SNX31, SNX7, SNX8, SOCS4, SORBS3, SORD2P, SOS1, SOWAHB, SOWAHC, SOX2-OT,
SP5, SPA17, SPAST, SPATA13, SPATS2, SPCS1, SPHK1, SPOP, SPRED2, SPRING1, SPRY2, SQOR, SRARP, SRFBP1, SRI, SRP19, SRP72P2, SRRM2, SRRM3, SRSF11, SRSF6, SRSF7, SSBP1, SSBP4, SSTR5,
SSTR5-AS1, SSU72, SSU72-AS1, SSUH2, SSX2IP, ST18, ST6GAL1, ST6GALNAC6, STAG3L5P, STAT1, STAT3, STAT4, STEAP1, STKLD1, STMN3, STN1, STT3A, STT3A-AS1, STX10, STX16, STX16-NPEPL1, STX18, STX18-AS1, STXBP5L, STXBP6,
SUB1, SUGCT, SULF2, SUN2, SUPT7L, SVOP, SYN1, SYN3, SYNCRIP, SYNJ2BP, SYNJ2BP-COX16, SYP, SYT7, SZRD1, TAB1, TACC3, TACO1, TACR1-AS1, TAF1, TAF15, TAF1B, TAF4, TAF5, TARBP1, TARS2,
TAS1R1, TASOR2, TATDN3, TBC1D13, TBC1D16, TBC1D19, TBC1D22A, TBC1D8, TBCCD1, TBL1X, TBPL1, TBX3, TCAF1, TCEA1, TCF12, TCIRG1, TDP2, TDRD7, TDRKH, TDRKH-AS1, TEAD4, TENT5B, TEX10, TEX14, TEX2,
TEX26-AS2, TF, TFB2M, TFDP1, TFF1, TFRC, TGFBI, TGFBR3, TGIF1, TGS1, THOC5, TIA1, TIGD1, TIGD2, TIMM23B, TINAGL1, TLCD3B, TLE3, TLE4, TLL2, TLR3, TM9SF4, TMED9, TMEM129, TMEM144,
TMEM14B, TMEM14B-DT, TMEM177, TMEM179, TMEM179B, TMEM181, TMEM205, TMEM220, TMEM242, TMEM243, TMEM250, TMEM255A, TMEM256, TMEM268, TMEM39A, TMEM44, TMEM68, TMEM69, TMEM98, TMTC2, TNFRSF21, TNFSF4, TNPO1, TNRC6B, TOB1,
TOB1-AS1, TOB2, TOMM20L, TOMM22, TOP3B, TOR1A, TPH2, TPRA1, TPST1, TRADD, TRAPPC6B, TRAPPC9, TRGV7, TRIB1, TRIB3, TRIM2, TRIM25, TRIM26, TRIM35, TRIM44, TRIM67, TRIM69, TRIP12, TRIP4, TRMU,
TRNAU1AP, TRPC7, TSC1, TSEN54, TSG101, TSGA10, TSLIG1, TSLIG3B, TSPAN19, TTC21B, TTC27, TTC3, TTI2, TTLL1, TTLL4, TTYH1, TUBA3FP, TUBB4B, TUBGCP3, TUBGCP6, TVP23B, TVP23C, TVP23C-CDRT4, TXNDC11, TYMS,
U2SURP, U2SURP-AS1, U8, UBA3, UBA5, UBAP1L, UBB, UBE2D3, UBE2I, UBE2L3, UBE2V1P4, UBE2Z, UBP1, UBR3, UBR5, UBXN6, UCHL5, UCP2, UFL1, UGDH, UGDH-AS1, UGGT1, UGT2A3, UGT2B11-AS1, UICLM,
UNC80, UNKL, UPP2, UQCC6, USP1, USP12, USP13, USP2, USP32, USP37, USP47, USP54, UTP11, UTRN, VARS2, VGF, VIP, VIRMA, VIRMA-DT, VKORC1, VLDLR, VLDLR-AS1, VMAC, VPS25, VPS29,
VPS37D, VPS51, VRK3, VSIG10, VSNL1, VTRNA1-1, VTRNA1-2, VWC2L, WAC, WARS1, WASHC2C, WASHC2FP, WDFY1, WDFY2, WDHD1, WDR11, WDR11-DT, WDR13, WDR24, WDR25, WDR31, WDR36, WEE2-AS1, WHAMM, WIZ,
WNK4, WSB2, WWP2, XPOTP1, XRN1, XTBD1, YAP1, YARS1, YPEL3, YPEL3-DT, YTHDF2, Y_RNA, Z82244.2, Z93930.3, ZBED4, ZBED5, ZBED5-AS1, ZBED6, ZBTB18, ZBTB20, ZBTB34, ZBTB35, ZBTB38, ZBTB40, ZBTB45,
ZC3H11A, ZC3H12A, ZC3H3, ZC3H6, ZC3H7A, ZC3H7B, ZC3HAV1, ZCCHC2, ZCCHC4, ZCCHC7, ZDHHC18, ZEB1, ZEB1-AS1, ZER1, ZFAND2B, ZFHX2, ZFP1, ZFP30, ZFPL1, ZFYVE16, ZFYVE27, ZKSCAN2, ZKSCAN3, ZKSCAN4, ZMIZ1,
ZMIZ1-AS1, ZMYND11, ZMYND8, ZNF100, ZNF12, ZNF20, ZNF205, ZNF213-AS1, ZNF217, ZNF23, ZNF252P, ZNF266, ZNF277, ZNF280D, ZNF281, ZNF282, ZNF286A, ZNF337-AS1, ZNF350, ZNF354B, ZNF391, ZNF41, ZNF416, ZNF420, ZNF451,
ZNF473, ZNF490, ZNF491, ZNF503, ZNF503-AS2, ZNF524, ZNF554, ZNF580, ZNF581, ZNF600, ZNF629, ZNF641, ZNF706, ZNF74, ZNF747-DT, ZNF767P, ZNF770, ZNF786, ZNF790, ZNF821, ZNF827, ZNF860, ZNHIT6, ZRANB3, ZSCAN12,
ZSCAN16-AS1, ZSCAN2, ZSCAN9

Factor: HMG20B (high mobility group 20B)
